microRNA set: SPECC1
Species: Homo sapiens
Database: miEAA, miRTarBase mature

microRNAs (22):
hsa-miR-103b, hsa-miR-10a-5p, hsa-miR-122-5p, hsa-miR-143-5p, hsa-miR-155-5p, hsa-miR-186-5p, hsa-miR-3135b, hsa-miR-3613-3p, hsa-miR-3652, hsa-miR-377-3p, hsa-miR-3976, hsa-miR-4430, hsa-miR-4438, hsa-miR-449b-3p, hsa-miR-4717-3p, hsa-miR-5007-5p, hsa-miR-504-3p, hsa-miR-5698, hsa-miR-6499-3p, hsa-miR-6768-5p, hsa-miR-6847-3p, hsa-miR-6871-5p
